synaptic vesicle lumen acidification
Xenopus tropicalis, Gene Ontology annotations

The acidification of the synaptic vesicle lumen via transport of protons into the vesicle. The resulting electrochemical gradient powers neurotransmitter loading.

Identifier: GO:0097401
Synonyms: synaptic vesicle lumen pH reduction; synaptic vesicle proton loading
Parent terms: is a establishment of localization in cell; is a neuron cellular homeostasis; is a proton transmembrane transport; part of synaptic vesicle maturation; part of synaptic vesicle cycle
Aspect: biological process
Evidence codes: IBA biological aspect of ancestor

Genes annotated directly: involved in, IBA (4):
atp6v1g1 atp6v1g2 atp6v1g3 atp6v1h
